adjustment
Homo sapiens, Harmonizome dataset GeneRIF Biological Term Annotations

Set type: biological term
Association: gene-biological term associations from literature-supported statements describing functions of genes
Measurement: association by literature curation

Genes (92):
- CHSY1 (chondroitin sulfate synthase 1)
- CXCL16 (C-X-C motif chemokine ligand 16)
- RLN1 (relaxin 1)
- HTR2A (5-hydroxytryptamine receptor 2A)
- VKORC1 (vitamin K epoxide reductase complex subunit 1)
- VDR (vitamin D receptor)
- GGT1 (gamma-glutamyltransferase 1)
- VEGFA (vascular endothelial growth factor A)
- IGF1 (insulin like growth factor 1)
- SLC6A4 (solute carrier family 6 member 4)
- PPARA (peroxisome proliferator activated receptor alpha)
- MMP1 (matrix metallopeptidase 1)
- FOXO3 (forkhead box O3)
- TNFRSF11B (TNF receptor superfamily member 11b)
- NAMPT (nicotinamide phosphoribosyltransferase)
- ERCC4 (ERCC excision repair 4, endonuclease catalytic subunit)
- PRL (prolactin)
- TRAF3 (TNF receptor associated factor 3)
- GSTZ1 (glutathione S-transferase zeta 1)
- ADIPOQ (adiponectin, C1Q and collagen domain containing)
- LEP (leptin)
- PRDX4 (peroxiredoxin 4)
- BACE2 (beta-secretase 2)
- SLC30A8 (solute carrier family 30 member 8)
- GNB3 (G protein subunit beta 3)
- GSTP1 (glutathione S-transferase pi 1)
- MTHFR (methylenetetrahydrofolate reductase)
- EPHX1 (epoxide hydrolase 1)
- CYP2C9 (cytochrome P450 family 2 subfamily C member 9)
- SELE (selectin E)
- WNT5A (Wnt family member 5A)
- CPB2 (carboxypeptidase B2)
- CYP2D6 (cytochrome P450 family 2 subfamily D member 6 (gene/pseudogene))
- IGFBP1 (insulin like growth factor binding protein 1)
- APP (amyloid beta precursor protein)
- MMP9 (matrix metallopeptidase 9)
- TLR2 (toll like receptor 2)
- ENPP7 (ectonucleotide pyrophosphatase/phosphodiesterase 7)
- CAMP (cathelicidin antimicrobial peptide)
- PCSK9 (proprotein convertase subtilisin/kexin type 9)
- CCND1 (cyclin D1)
- GCLC (glutamate-cysteine ligase catalytic subunit)
- DRD2 (dopamine receptor D2)
- GADD45A (growth arrest and DNA damage inducible alpha)
- NR1I2 (nuclear receptor subfamily 1 group I member 2)
- SOST (sclerostin)
- TOMM40 (translocase of outer mitochondrial membrane 40)
- RNLS (renalase, FAD dependent amine oxidase)
- LOXL2 (lysyl oxidase like 2)
- ADH1B (alcohol dehydrogenase 1B (class I), beta polypeptide)
- TGFB1 (transforming growth factor beta 1)
- TRPM7 (transient receptor potential cation channel subfamily M member 7)
- CETP (cholesteryl ester transfer protein)
- RPGR (retinitis pigmentosa GTPase regulator)
- COL8A2 (collagen type VIII alpha 2 chain)
- FGF23 (fibroblast growth factor 23)
- PTS (6-pyruvoyltetrahydropterin synthase)
- NOS3 (nitric oxide synthase 3)
- CHRNB4 (cholinergic receptor nicotinic beta 4 subunit)
- MAP3K7 (mitogen-activated protein kinase kinase kinase 7)
- UGT1A1 (UDP glucuronosyltransferase family 1 member A1)
- FTO (FTO alpha-ketoglutarate dependent dioxygenase)
- UMOD (uromodulin)
- SERPINE1 (serpin family E member 1)
- LIPC (lipase C, hepatic type)
- FABP4 (fatty acid binding protein 4)
- CHRNA3 (cholinergic receptor nicotinic alpha 3 subunit)
- CP (ceruloplasmin)
- SLC16A7 (solute carrier family 16 member 7)
- GSTA1 (glutathione S-transferase alpha 1)
- NR1H3 (nuclear receptor subfamily 1 group H member 3)
- ABCB1 (ATP binding cassette subfamily B member 1)
- TF (transferrin)
- BDNF (brain derived neurotrophic factor)
- MAPT (microtubule associated protein tau)
- INS (insulin)
- XRCC1 (X-ray repair cross complementing 1)
- HTR1A (5-hydroxytryptamine receptor 1A)
- MT-ND1 (mitochondrially encoded NADH dehydrogenase 1)
- TMEM18 (transmembrane protein 18)
- APOE (apolipoprotein E)
- CHRNA5 (cholinergic receptor nicotinic alpha 5 subunit)
- BRAF (B-Raf proto-oncogene, serine/threonine kinase)
- CST3 (cystatin C)
- IL18 (interleukin 18)
- MMP8 (matrix metallopeptidase 8)
- CYP1A1 (cytochrome P450 family 1 subfamily A member 1)
- CRP (C-reactive protein)
- IL2 (interleukin 2)
- CYP3A4 (cytochrome P450 family 3 subfamily A member 4)
- TNF (tumor necrosis factor)
- PAPPA (pappalysin 1)
